Organism: Rattus norvegicus
Source: Rat Genome Database disease ontology annotations
Evidence codes: ISO sequence orthology

Genes annotated directly (10):
- Col4a3 (collagen type IV alpha 3 chain): ISO from ClinVar PMID:11044206; ISO from ClinVar PMID:12028435; ISO from CTD PMID:12631109 | susceptibility, ISO PMID:7987301
- Mmp12 (matrix metallopeptidase 12): ISO PMID:16816359
- Myh9 (myosin, heavy chain 9): ISO from CTD PMID:10973259
- Myo15a (myosin XVA): ISO from ClinVar PMID:28492532
- Col4a4 (collagen type IV alpha 4 chain): ISO from ClinVar PMID:11685592
- RT1-Db1 (RT1 class II, locus Db1): susceptibility, ISO PMID:15182324
- Col4a5 (collagen type IV alpha 5 chain): ISO from ClinVar PMID:10094548; ISO PMID:2349482
- Chd1l (chromodomain helicase DNA binding protein 1-like): ISO from ClinVar PMID:27657687
- Mmp3 (matrix metallopeptidase 3): ISO PMID:16509766
- Il1b (interleukin 1 beta): ISO PMID:22937108

Further genes annotated to more specific terms (6):
Mpv17, Cacna1d, Ccr1, Fn1, Msr1, Zc3h12c

Disease: Alport syndrome
A syndrome disease that is characterized by glomerulonephritis, end-stage kidney disease, and hearing loss.
Identifier: DOID:10983
Synonyms: Alport's syndrome; congenital hereditary hematuria; DISEASE OF GLOMERULAR BASEMENT MEMBRANE; familial nephritis; hematuria nephropathy deafness syndrome; hematuric hereditary nephritis
Parent terms: is a monogenic disease; is a nephritis; is a syndrome; is a collagen disease; is a Urogenital Abnormalities
Child terms with annotated genes: Alport syndrome 3B (1); Alport syndrome 3A (4); Alport syndrome 2 (5); X-linked Alport syndrome (5)
